Set: peptidyl-S-diacylglycerol-L-cysteine biosynthetic process from peptidyl-cysteine (GO:0018231)
Species: Caenorhabditis elegans
Database: WormEnrichr library Coexpression Predicted GO Biological Process 2018
Set type: genes predicted for the term from their co-expression with genes already linked to it

Genes (176):
abt-1, abt-5, acdh-8, acl-13, air-1, alg-3, alg-4, ant-1.3, ant-1.4, B0207.7, B0218.5, B0524.2, C02G6.2, C03C10.2, C05C12.1, C06A8.6, C08F8.6, C09D4.3, C10G11.8, C14A4.13, C14C10.1, C18H7.4, C25A8.5, C27D6.11, C27D8.1,
C28A5.6, C28F5.4, C33F10.12, C34B2.3, C35E7.10, C49C8.1, C50F4.10, C55B7.10, C55C3.4, C56A3.8, C56G2.5, catp-4, cbs-2, cdc-25.4, clp-3, clp-6, cpb-1, cpb-2, cyc-2.2, cysl-4, D2024.1, D2045.5, elo-7, elo-8, F21F3.2,
F22B3.8, F23C8.8, F25F2.1, F26A1.3, F26E4.5, F32B4.2, F33D11.7, F35C11.3, F36H12.9, F37A4.5, F38E1.3, F41G3.5, F53C3.1, F56F4.3, F57B9.8, F59A3.8, F59A6.4, fer-1, fis-1, fog-3, frk-1, gcy-2, glna-3, gskl-2, gsp-3,
gsp-4, H05L14.1, hcp-2, his-70, K06H7.8, K07A3.3, K09B11.5, K09E4.1, K11C4.1, kin-21, kin-24, kin-26, kin-5, kmo-2, M05D6.1, M7.7, marc-1, marc-2, mib-1, msp-38, msp-77, ncr-2, nkb-2, pck-3, R05H5.4,
R10D12.10, R11E3.1, R13H9.6, rnh-1.1, rpn-6.2, scrm-5, scrm-6, scrm-7, scrm-8, snf-10, snf-2, snf-5, snf-7, snf-9, spe-10, spe-12, spe-15, spe-19, spe-4, spe-41, spe-5, spe-55, spe-6, spe-8, sulp-6,
swt-4, T05A7.6, T05C12.1, T05F1.8, T06C10.3, T11F8.4, T15B12.2, T19D12.5, T21G5.1, T25B9.4, T25B9.5, tag-191, tag-314, tag-344, ttbk-2.1, ttbk-2.2, ttbk-8.1, ttbk-8.2, twk-37, uggt-2, vps-25, W01B6.5, W02B12.12, W03A5.1, W03G9.5,
W06F12.3, wht-4, wht-5, wht-6, wht-8, Y106G6E.1, Y116A8C.24, Y38H8A.4, Y39G8C.2, Y43C5B.2, Y47G6A.13, Y52D5A.2, Y69E1A.3, Y69F12A.1, ZC581.2, ZC581.7, zipt-11, ZK1251.3, ZK354.2, ZK354.6, ZK507.1, ZK507.3, ZK622.1, ZK666.8, ZK945.8,
ZK970.8
